Organism: Homo sapiens
Source: Enrichr library Rare Diseases AutoRIF Gene Lists
Set type: genes associated with a disease
Resource: https://amp.pharm.mssm.edu/geneshot/

Genes (130):
- ABO (ABO, alpha 1-3-N-acetylgalactosaminyltransferase and alpha 1-3-galactosyltransferase)
- ACE (angiotensin I converting enzyme)
- ACR (acrosin)
- ACTA2 (actin alpha 2, smooth muscle)
- ADA (adenosine deaminase)
- ADM (adrenomedullin)
- ADO (2-aminoethanethiol dioxygenase)
- ADORA1 (adenosine A1 receptor)
- ADORA2A (adenosine A2a receptor)
- ADORA2B (adenosine A2b receptor)
- ADORA3 (adenosine A3 receptor)
- AGA (aspartylglucosaminidase)
- AIDA (axin interactor, dorsalization associated)
- AIP (AHR interacting HSP90 co-chaperone)
- AIRE (autoimmune regulator)
- ALK (ALK receptor tyrosine kinase)
- ATM (ATM serine/threonine kinase)
- BAX (BCL2 associated X, apoptosis regulator)
- BCR (BCR activator of RhoGEF and GTPase)
- BGN (biglycan)
- BLM (BLM RecQ like helicase)
- BOK (BCL2 family apoptosis regulator BOK)
- C3 (complement C3)
- CADM1 (cell adhesion molecule 1)
- CASP3 (caspase 3)
- CASP8 (caspase 8)
- CAST (calpastatin)
- CCL18 (C-C motif chemokine ligand 18)
- CCL2 (C-C motif chemokine ligand 2)
- CCL3 (C-C motif chemokine ligand 3)
- CCL4 (C-C motif chemokine ligand 4)
- CD14 (CD14 molecule)
- CD163 (CD163 molecule)
- CD19 (CD19 molecule)
- CD28 (CD28 molecule)
- CD34 (CD34 molecule)
- CD4 (CD4 molecule)
- CD44 (CD44 molecule (IN blood group))
- CD68 (CD68 molecule)
- CD79A (CD79a molecule)
- CD79B (CD79b molecule)
- CD80 (CD80 molecule)
- CD86 (CD86 molecule)
- CHI3L1 (chitinase 3 like 1)
- CHUK (component of inhibitor of nuclear factor kappa B kinase complex)
- CRP (C-reactive protein)
- CTLA4 (cytotoxic T-lymphocyte associated protein 4)
- DCN (decorin)
- DEFB1 (defensin beta 1)
- DEFB4A (defensin beta 4A)
- DLD (dihydrolipoamide dehydrogenase)
- DLST (dihydrolipoamide S-succinyltransferase)
- EGF (epidermal growth factor)
- EGFR (epidermal growth factor receptor)
- EML4 (EMAP like 4)
- EPCAM (epithelial cell adhesion molecule)
- EVL (Enah/Vasp-like)
- FAS (Fas cell surface death receptor)
- FASLG (Fas ligand)
- FEV (FEV transcription factor, ETS family member)
- FGF2 (fibroblast growth factor 2)
- FLT1 (fms related receptor tyrosine kinase 1)
- FOXP3 (forkhead box P3)
- GAL (galanin and GMAP prepropeptide)
- GAN (gigaxonin)
- GIP (gastric inhibitory polypeptide)
- HAL (histidine ammonia-lyase)
- HBD (hemoglobin subunit delta)
- HNRNPA2B1 (heterogeneous nuclear ribonucleoprotein A2/B1)
- HP (haptoglobin)
- HRC (histidine rich calcium binding protein)
- ICAM1 (intercellular adhesion molecule 1)
- IL10 (interleukin 10)
- IL18 (interleukin 18)
- IL6 (interleukin 6)
- ILK (integrin linked kinase)
- INA (internexin neuronal intermediate filament protein alpha)
- ING4 (inhibitor of growth family member 4)
- ITCH (itchy E3 ubiquitin protein ligase)
- KIT (KIT proto-oncogene, receptor tyrosine kinase)
- KL (klotho)
- KLHL27 (kelch like family member 27)
- KY (kyphoscoliosis peptidase)
- LAMC2 (laminin subunit gamma 2)
- LGALS9 (galectin 9)
- LRBA (LPS responsive beige-like anchor protein)
- MAL (mal, T cell differentiation protein (MAL blood group))
- MARCO (macrophage receptor with collagenous structure)
- MIF (macrophage migration inhibitory factor)
- MIP (major intrinsic protein of lens fiber)
- MKI67 (marker of proliferation Ki-67)
- MMP2 (matrix metallopeptidase 2)
- MPO (myeloperoxidase)
- MSC (musculin)
- MTOR (mechanistic target of rapamycin kinase)
- MUC1 (mucin 1, cell surface associated)
- MVD (mevalonate diphosphate decarboxylase)
- NMS (neuromedin S)
- NOD2 (nucleotide binding oligomerization domain containing 2)
- NODAL (nodal growth differentiation factor)
- NOS2 (nitric oxide synthase 2)
- NTM (neurotrimin)
- PAH (phenylalanine hydroxylase)
- PAPPA (pappalysin 1)
- PDCD1 (programmed cell death 1)
- PML (PML nuclear body scaffold)
- POLE (DNA polymerase epsilon, catalytic subunit)
- PTGS2 (prostaglandin-endoperoxide synthase 2)
- PTS (6-pyruvoyltetrahydropterin synthase)
- REN (renin)
- S100A9 (S100 calcium binding protein A9)
- SCT (secretin)
- SERPINA5 (serpin family A member 5)
- SERPINH1 (serpin family H member 1)
- SHH (sonic hedgehog signaling molecule)
- SMS (spermine synthase)
- SRI (sorcin)
- TANK (TRAF family member associated NFKB activator)
- TF (transferrin)
- TGFB1 (transforming growth factor beta 1)
- TLR2 (toll like receptor 2)
- TLR4 (toll like receptor 4)
- TNF (tumor necrosis factor)
- TOMM40 (translocase of outer mitochondrial membrane 40)
- TOMM5 (translocase of outer mitochondrial membrane 5)
- TP63 (tumor protein p63)
- TREM1 (triggering receptor expressed on myeloid cells 1)
- UBC (ubiquitin C)
- VCAN (versican)
- VEGFA (vascular endothelial growth factor A)

Set: Cryptogenic Organizing Pneumonia
